abnormal eosinophil cell number
Mus musculus (genes given as human orthologs), Harmonizome dataset MPO Gene-Phenotype Associations

deviation from the normal numbers of eosinophils (Mammalian Phenotype Ontology, MP_0002602)

Link: http://www.informatics.jax.org/searches/Phat.cgi?id=MP:0002602
Set type: phenotype
Association: gene-phenotype associations from phenotyping studies of knockout mice
Measurement: association by various assays depending on phenotype

Genes (81):
MMP9, CCR4, GNAI2, IL13, GADD45A, SPRED1, LIF, IL33, MAP3K14, ITGAM, FOXN1, IL5RA, RIOX2, CTSE, CCL11, ACVR2A, IL21R, FUT4, SIGLEC8, CCR3, SLC35C1, REL, IL5, BCL6, BMAL1,
SELP, IL25, CSF2RB, SHARPIN, ARHGEF5, MIF, ICAM1, KISS1R, CD34, IL17RB, FOXP3, CCR2, NOS2, BACH2, FZD9, HCK, ABCB1, GALC, GALNT1, ATP7B, PLA2G10, PIK3CG, RAG1, SELPLG, CISH,
IL4R, TOMM5, ITGB2, ATP6V0A1, TBK1, PRKDC, CEBPE, LTB4R, IL13RA1, THBS1, GATA1, ABCG1, FAS, MYB, BHLHE41, IL4, EP300, FCER1A, LGALS3, RELB, ITGB7, C3AR1, ITGAL, GPC2, SOCS1,
IL33R, IL1R1, LAIR1, LAT, TRIB1, PTGDR2
